Hemorrhage
Homo sapiens, Harmonizome dataset HuGE Navigator Gene-Phenotype Associations

loss of blood from the vascular compartment to the exterior or into nonvascular body space as a result of rupture or severance of the blood vessels (Mammalian Phenotype Ontology, MP_0001914)

Set type: phenotype
Association: gene-phenotype associations by automated GWAS curation
Measurement: genetic association by text-mining

Genes (65):
- ABCB1 (ATP binding cassette subfamily B member 1)
- ABO (ABO, alpha 1-3-N-acetylgalactosaminyltransferase and alpha 1-3-galactosyltransferase)
- ACE (angiotensin I converting enzyme)
- AGT (angiotensinogen)
- APOE (apolipoprotein E)
- CALU (calumenin)
- CDKN2A (cyclin dependent kinase inhibitor 2A)
- CDKN2B (cyclin dependent kinase inhibitor 2B)
- CES1 (carboxylesterase 1)
- COL3A1 (collagen type III alpha 1 chain)
- CPB2 (carboxypeptidase B2)
- CRP (C-reactive protein)
- CYP2C19 (cytochrome P450 family 2 subfamily C member 19)
- CYP2C9 (cytochrome P450 family 2 subfamily C member 9)
- CYP2E1 (cytochrome P450 family 2 subfamily E member 1)
- CYP3A4 (cytochrome P450 family 3 subfamily A member 4)
- CYP3A5 (cytochrome P450 family 3 subfamily A member 5)
- CYP4F2 (cytochrome P450 family 4 subfamily F member 2)
- EPHX1 (epoxide hydrolase 1)
- F12 (coagulation factor XII)
- F13A1 (coagulation factor XIII A chain)
- F2 (coagulation factor II, thrombin)
- F2R (coagulation factor II thrombin receptor)
- F3 (coagulation factor III, tissue factor)
- F5 (coagulation factor V)
- F7 (coagulation factor VII)
- F8 (coagulation factor VIII)
- F9 (coagulation factor IX)
- FGA (fibrinogen alpha chain)
- FGB (fibrinogen beta chain)
- GGCX (gamma-glutamyl carboxylase)
- GNAS (GNAS complex locus)
- GP1BA (glycoprotein Ib platelet subunit alpha)
- GP6 (glycoprotein VI platelet)
- GSTM1 (glutathione S-transferase mu 1)
- GSTT1 (glutathione S-transferase theta 1)
- IL1RN (interleukin 1 receptor antagonist)
- IL6 (interleukin 6)
- ITGA2 (integrin subunit alpha 2)
- ITGA2B (integrin subunit alpha 2b)
- ITGB3 (integrin subunit beta 3)
- JAK2 (Janus kinase 2)
- LMAN1 (lectin, mannose binding 1)
- MMP9 (matrix metallopeptidase 9)
- MPO (myeloperoxidase)
- MTHFR (methylenetetrahydrofolate reductase)
- NQO1 (NAD(P)H quinone dehydrogenase 1)
- P2RY12 (purinergic receptor P2Y12)
- PTGS1 (prostaglandin-endoperoxide synthase 1)
- SELE (selectin E)
- SELP (selectin P)
- SERPINA3 (serpin family A member 3)
- SERPINE1 (serpin family E member 1)
- SOD1 (superoxide dismutase 1)
- SOX17 (SRY-box transcription factor 17)
- STARD13 (StAR related lipid transfer domain containing 13)
- STX2 (syntaxin 2)
- STXBP5 (syntaxin binding protein 5)
- TFPI (tissue factor pathway inhibitor)
- THBD (thrombomodulin)
- TNF (tumor necrosis factor)
- VKORC1 (vitamin K epoxide reductase complex subunit 1)
- VWF (von Willebrand factor)
- XRCC1 (X-ray repair cross complementing 1)
- XRCC3 (X-ray repair cross complementing 3)
